GO term: regulation of neutrophil degranulation
Species: Homo sapiens
Database: Gene Ontology annotations
Description: Any process that modulates the frequency, rate, or extent of neutrophil degranulation.
Identifier: GO:0043313
Synonyms: regulation of neutrophil granule exocytosis
Parent terms: is a regulation of myeloid leukocyte mediated immunity; is a regulation of leukocyte degranulation; is a regulation of immune response
Regulates: regulates neutrophil degranulation
Child terms with annotated genes: negative regulation of neutrophil degranulation (1); positive regulation of neutrophil degranulation (3)
Aspect: biological process
Evidence codes: IEA electronic annotation; ISS sequence or structural similarity

Genes annotated directly (1):
- SYK (spleen associated tyrosine kinase): involved in, ISS; IEA

Further genes annotated to more specific terms (4):
- CD177 (CD177 molecule)
- ITGAM (integrin subunit alpha M)
- ITGB2 (integrin subunit beta 2)
- SPI1 (Spi-1 proto-oncogene)
